cholesterol monooxygenase (side-chain-cleaving) activity
Gallus gallus, Gene Ontology annotations

Catalysis of the reaction: cholesterol + reduced adrenal ferredoxin + O2 = pregnenolone + 4-methylpentanal + oxidized adrenal ferredoxin + H2O.

Identifier: GO:0008386
Parent terms: is a steroid hydroxylase activity; is a oxidoreductase activity, acting on paired donors, with incorporation or reduction of molecular oxygen, reduced iron-sulfur protein as one donor, and incorporation of one atom of oxygen
Aspect: molecular function
Evidence codes: IBA biological aspect of ancestor; IEA electronic annotation

Genes annotated directly (1):
- CYP11A1 (cytochrome P450 family 11 subfamily A member 1): enables, IEA; IBA
